# PDE4C

Organism: Homo sapiens
Source: Harmonizome dataset Pathway Commons Protein-Protein Interactions
Set type: interacting protein
Association: protein-protein associations from low-throughput or high-throughput protein-protein interaction data
Measurement: association by data aggregation

phosphodiesterase 4C, cAMP-specific. The protein encoded by this gene belongs to the cyclic nucleotide phosphodiesterase (PDE) family, and PDE4 subfamily. This PDE hydrolyzes the second messenger, cAMP, which is a regulator and mediator of a number of cellular responses to extracellular signals. Thus, by regulating the cellular concentration of cAMP, this protein plays a key role in many important physiological processes. Alternatively spliced transcript variants encoding different isoforms have been described for this gene.[provided by RefSeq, Jul 2011] (NCBI Entrez Gene Database, 5143)

Genes (5):
- MAPK1 (mitogen-activated protein kinase 1)
- MAX (MYC associated transcriptional regulator X)
- MYC (MYC proto-oncogene, bHLH transcription factor)
- PRKACA (protein kinase cAMP-activated catalytic subunit alpha)
- UBC (ubiquitin C)

Link: http://www.ncbi.nlm.nih.gov/gene/5143
